Organism: Mus musculus
Source: Gene Ontology annotations
Aspect: biological process
Evidence codes: IEP expression pattern

Genes annotated directly (1):
- Aqp1 (aquaporin 1): involved in, IEP PMID:18618131

GO term: metanephric proximal convoluted tubule segment 2 development
The process whose specific outcome is the progression of the S2 portion of the metanephric proximal convoluted tubule over time, from its formation to the mature structure. The S2 portion of the metanephric proximal tubule is involved in reabsorption of water and sodium chloride.
Identifier: GO:0072232
Synonyms: metanephric S2 development
Parent terms: is a proximal convoluted tubule segment 2 development; part of metanephric proximal convoluted tubule development
